Organism: Homo sapiens
Source: miEAA, NPInter mature

microRNAs (3):
hsa-miR-183-3p, hsa-miR-23a-3p, hsa-miR-615-3p

microRNA set: ASNS
